Gene list: Phosphatidylserine
Species: Homo sapiens
Database: Harmonizome dataset MW Enzyme Metabolite Associations
Link: https://www.kegg.jp/entry/C02737
Set type: metabolite
Association: protein-metabolite associations from low-throughput or high-throughput metabolomics studies
Measurement: association by data aggregation

Genes (7):
MBOAT1 PTDSS1 MBOAT2 SFI1 PTDSS2 LPCAT3 PLAAT3
